# peptidyl-lysine oxidation

Organism: Mus musculus
Source: Gene Ontology annotations
Aspect: biological process
Evidence codes: IDA direct assay; ISO sequence orthology; ISS sequence or structural similarity

The oxidation of the terminal amino-methylene groups of peptidyl-L-lysine or peptidyl-5-hydroxy-L-lysine to aldehyde groups to form allysine or hydroxyallysine residues, respectively; these are intermediates in the formation of covalent cross-links between adjacent polypeptide chains in proteins such as collagens.

Genes annotated directly (3):
- Lox (lysyl oxidase): involved in, ISS; ISO
- Loxl2 (lysyl oxidase-like 2): involved in, ISS; ISO
- Loxl3 (lysyl oxidase-like 3): involved in, IDA PMID:26954549; ISO

Identifier: GO:0018057
Parent terms: is a protein oxidation; is a peptidyl-lysine modification
